microRNA: rco-miR167a
Species: Mus musculus
Database: DIANA-TarBase v9

Targets supported by HITS-CLIP (1):
Skp2
